Organism: Homo sapiens
Source: Harmonizome dataset GO Biological Process Annotations 2023
Set type: biological process
Association: gene-biological process associations from curated gene annotations
Measurement: association by literature curation

Genes (12):
DKC1 EXOSC10 EXOSC2 EXOSC3 EXOSC4 EXOSC5 EXOSC6 FBL FBLL1 LARP7 PARN TENT4B

Gene set: sno(s)RNA 3'-end processing
Any process involved in forming the mature 3' end of a snoRNA molecule. (Gene Ontology, GO_0031126)
Link: http://amigo.geneontology.org/amigo/term/GO_0031126
